Organism: Dictyostelium discoideum
Source: Gene Ontology annotations
Aspect: biological process
Evidence codes: TAS traceable author statement

Genes annotated directly (1):
- ai2a: acts upstream of or within, TAS PMID:9210597

GO term: intron homing
Lateral transfer of an intron to a homologous allele that lacks the intron, mediated by a site-specific endonuclease encoded within the mobile intron.
Identifier: GO:0006314
Parent terms: is a DNA recombination
